Gene list: EIF2AK4 human kinase ARCHS4 coexpression
Species: Homo sapiens
Database: Enrichr library ARCHS4 Kinases Coexp
Set type: genes whose expression correlates most with the named gene across public RNA-seq samples
Resource: http://amp.pharm.mssm.edu/archs4

Genes (299):
ABCA8, ABCB10, ABCC1, ABL1, AC008753.3, AC009474.2, AC009963.6, AC010677.5, AC021016.7, AC023491.2, AC025263.3, AC025750.5, AC069154.4, AC074141.3, AC091304.1, AC092106.1, AC093826.1, AC104306.1, ACACA, ADAMTS8, ADSL, AL135791.1, ANXA6, APOO, ARK2C,
ARL11, ARLN, ARMCX7P, ATP5MGP3, ATXN2, B4GALNT1, B4GALT5, B4GAT1, BBLN, BOLL, BTRC, C2CD4C, CARS2, CAVIN1, CBX3P9, CBY1, CCDC150, CCDC184, CCDC186, CCZ1B, CD300LD, CDC16, CDH24, CEP41, CFAP221,
CHCHD2P7, CLIC4, CSMD2, CTD-2027I19.2, CTD-2031P19.4, CTD-2270N23.1, CTD-2547L16.3, CYP4X1, CYTH3, DADB-127H9.10, DBN1, DESI2, DHX29, DLG2, DNAJC1, DNAJC21, DNLZ, DNMT3B, DPYSL5, DTNB, DUSP8, DYNLT4, EEF1A1P8, EEF1DP3, EIF3M,
ELMO2, EMX2, ENDOV, ESRRAP2, EXOC7, FEZ1, FHOD3, FKBP10, FOXRED1, FRMD6, FSTL1, FZD7, GARNL3, GGH, GLMN, GPR176, GPS2, GTPBP3, HACD2, HCN4, HDLBP, HK1, HNRNPA1P36, HNRNPDL, IER2,
IFT122, IGF2BP3, IPO7, ISLR2, ITGB1, ITSN1, KCNQ4, KIF3B, KIFC3, KIR3DL1, KIRREL1, KLHL29, KRAS, LAMC1, LEMD1, LEMD3, LHPP, LIN28A, LMNB2, LSAMP, LSM14B, LSS, LZTR1, MAPKAPK2, MEX3B,
MFGE8, MFSD6, MINAR2, MMAB, MPG, MPP3, MZT2B, NDN, NEFMP1, NELL1, NGRN, NIPSNAP1, NPHS1, NPTXR, NSG2, NSUN5P1, NTM, NTMT1, OPCML, PBX2, PCDH10, PCDHAC2, PCNT, PEAK1, PHC1,
PIGC, PITPNC1, PLK5, PODXL, POM121L7P, POU5F1, PPM1G, PPP2R2A, PSD2, PTK7, PUS3, PXDN, QRICH2, RAI14, RBBP5, RBCK1, RBM8B, RCC2, RDH5, RP11-111F5.5, RP11-170N16.2, RP11-195C7.2, RP11-20O24.4, RP11-220D10.1, RP11-242C24.2,
RP11-262D11.2, RP11-295P9.2, RP11-296O14.1, RP11-307A17.2, RP11-342F17.1, RP11-384C12.1, RP11-397E7.2, RP11-3D23.1, RP11-40C6.2, RP11-467L13.5, RP11-478C6.4, RP11-483K5.2, RP11-494K3.2, RP11-51L5.2, RP11-58A11.2, RP11-58K22.2, RP11-669B18.1, RP11-6C10.1, RP11-781E19.1, RP11-805L22.2, RP11-95P9.1, RP3-399J4.2, RP4-612B15.2, RP4-725G10.3, RPAIN,
RPL12P11, RPL12P15, RPL12P19, RPL12P27, RPL15P2, RPL17P26, RPL17P50, RPL21P123, RPL21P132, RPL23, RPL23AP14, RPL23AP15, RPL23AP16, RPL23AP38, RPL23AP52, RPL23AP66, RPL23AP69, RPL23AP75, RPL23AP93, RPL24P8, RPL26, RPL37P23, RPL3P10, RPL3P12, RPL3P3,
RPL41P2, RPL41P5, RPL5P17, RPL5P30, RPL5P5, RPL6P25, RPL6P27, RPS13, RPS13P2, RPS7P7, RPS7P8, RPSA2, RPSAP5, RRAS2, RTN3P1, SBDS, SEC24A, SEPHS1, SERPINH1, SETDB1, SF3B2, SFRP1, SH3BP4, SHC1, SIGLEC17P,
SLC44A5, SLC6A11, SLC9A5, SMARCD1, SMG9, SMUG1, SOX6, SRP72, SRPK2P1, SRRM4, STRBP, TAF4, TENM1, TIMM13, TIMM9, TMEM132A, TMEM70, TMF1, TNFRSF10B, TNKS, TPT1P12, TPT1P4, TPT1P9, TRIM24, TRIM66,
TRIM71, TRIOBP, TRPM8, TUB, TUNAR, UBE2K, UPF3A, UPF3AP1, VCL, VRTN, VSTM2L, WASH7P, WWC2, YAP1, YARS1, YDJC, YKT6, ZFAND3, ZFYVE9, ZGPAT, ZNF234, ZNF343, ZNF45, ZSCAN10
